# HB6 (AT2G22430) (part 3 of 3)

Organism: Arabidopsis thaliana
Source: AGRIS AtRegNet

DAP-seq targets, PMID 27203113, continued:
AT5G38650, AT5G38690, AT5G38700, AT5G38760, AT5G38780, AT5G38790, AT5G38840, AT5G38940, AT5G38960, AT5G38975, AT5G38980, AT5G39095, AT5G39245, AT5G39330, AT5G39350, AT5G39390, AT5G39471, AT5G39570, AT5G39580, AT5G39630, AT5G39770, AT5G39840, AT5G39970, AT5G40130, AT5G40270,
AT5G40340, AT5G40348, AT5G40460, AT5G40470, AT5G40510, AT5G40520, AT5G40570, AT5G40590, AT5G40600, AT5G40690, AT5G40720, AT5G40900, AT5G40945, AT5G41120, AT5G41140, AT5G41265, AT5G41310, AT5G41390, AT5G41401, AT5G41580, AT5G41614, AT5G41630, AT5G41670, AT5G41690, AT5G41760,
AT5G41835, AT5G41870, AT5G41900, AT5G41980, AT5G42000, AT5G42010, AT5G42265, AT5G42280, AT5G42350, AT5G42360, AT5G42370, AT5G42430, AT5G42530, AT5G42560, AT5G42591, AT5G42620, AT5G42635, AT5G42680, AT5G42700, AT5G42840, AT5G42930, AT5G42940, AT5G42950, AT5G43030, AT5G43100,
AT5G43200, AT5G43405, AT5G43410, AT5G43420, AT5G43460, AT5G43535, AT5G43640, AT5G43660, AT5G43680, AT5G43695, AT5G43745, AT5G43800, AT5G43820, AT5G43830, AT5G43870, AT5G44000, AT5G44040, AT5G44050, AT5G44150, AT5G44170, AT5G44265, AT5G44290, AT5G44350, AT5G44360, AT5G44375,
AT5G44380, AT5G44410, AT5G44470, AT5G44565, AT5G44572, AT5G44582, AT5G44585, AT5G44630, AT5G44660, AT5G44680, AT5G44973, AT5G45095, AT5G45170, AT5G45190, AT5G45200, AT5G45275, AT5G45280, AT5G45310, AT5G45350, AT5G45500, AT5G45530, AT5G45580, AT5G45590, AT5G45630, AT5G45650,
AT5G45670, AT5G45720, AT5G45760, AT5G45840, AT5G45910, AT5G45973, AT5G46000, AT5G46060, AT5G46080, AT5G46120, AT5G46140, AT5G46160, AT5G46170, AT5G46190, AT5G46430, AT5G46560, AT5G46595, AT5G46770, AT5G46780, AT5G46840, AT5G46874, AT5G46910, AT5G46930, AT5G47030, AT5G47060,
AT5G47090, AT5G47160, AT5G47180, AT5G47290, AT5G47310, AT5G47350, AT5G47360, AT5G47430, AT5G47455, AT5G47490, AT5G47510, AT5G47530, AT5G47540, AT5G47550, AT5G47620, AT5G47815, AT5G47830, AT5G47900, AT5G47920, AT5G47940, AT5G47950, AT5G47970, AT5G47980, AT5G48110, AT5G48140,
AT5G48210, AT5G48270, AT5G48320, AT5G48360, AT5G48370, AT5G48412, AT5G48460, AT5G48465, AT5G48500, AT5G48530, AT5G48560, AT5G48650, AT5G48657, AT5G48710, AT5G48750, AT5G48800, AT5G48830, AT5G48860, AT5G48900, AT5G49060, AT5G49090, AT5G49100, AT5G49110, AT5G49120, AT5G49138,
AT5G49170, AT5G49200, AT5G49260, AT5G49280, AT5G49320, AT5G49370, AT5G49390, AT5G49420, AT5G49448, AT5G49580, AT5G49600, AT5G49665, AT5G49690, AT5G49710, AT5G49760, AT5G49860, AT5G49870, AT5G49900, AT5G49920, AT5G49990, AT5G50090, AT5G50115, AT5G50150, AT5G50175, AT5G50220,
AT5G50290, AT5G50315, AT5G50335, AT5G50420, AT5G50460, AT5G50780, AT5G50805, AT5G50830, AT5G50860, AT5G50915, AT5G50940, AT5G51055, AT5G51105, AT5G51130, AT5G51140, AT5G51160, AT5G51260, AT5G51340, AT5G51380, AT5G51490, AT5G51520, AT5G51560, AT5G51590, AT5G51670, AT5G51730,
AT5G51740, AT5G51770, AT5G51780, AT5G51790, AT5G51795, AT5G51845, AT5G51950, AT5G52020, AT5G52055, AT5G52065, AT5G52070, AT5G52130, AT5G52145, AT5G52150, AT5G52220, AT5G52280, AT5G52530, AT5G52605, AT5G52610, AT5G52670, AT5G52690, AT5G52710, AT5G52760, AT5G52770, AT5G52815,
AT5G52820, AT5G52840, AT5G52850, AT5G52882, AT5G52990, AT5G53010, AT5G53020, AT5G53030, AT5G53100, AT5G53110, AT5G53135, AT5G53220, AT5G53330, AT5G53380, AT5G53410, AT5G53451, AT5G53480, AT5G53486, AT5G53500, AT5G53650, AT5G53680, AT5G53742, AT5G53750, AT5G53770, AT5G53780,
AT5G53800, AT5G53850, AT5G53920, AT5G53940, AT5G54030, AT5G54050, AT5G54090, AT5G54130, AT5G54145, AT5G54148, AT5G54200, AT5G54240, AT5G54300, AT5G54340, AT5G54400, AT5G54520, AT5G54630, AT5G54700, AT5G55050, AT5G55070, AT5G55110, AT5G55125, AT5G55180, AT5G55270, AT5G55350,
AT5G55410, AT5G55460, AT5G55530, AT5G55640, AT5G55650, AT5G55896, AT5G55970, AT5G56040, AT5G56050, AT5G56200, AT5G56325, AT5G56460, AT5G56670, AT5G56730, AT5G56770, AT5G56865, AT5G56890, AT5G56960, AT5G56975, AT5G56990, AT5G57000, AT5G57010, AT5G57035, AT5G57060, AT5G57070,
AT5G57123, AT5G57126, AT5G57290, AT5G57330, AT5G57340, AT5G57345, AT5G57391, AT5G57400, AT5G57510, AT5G57565, AT5G57567, AT5G57610, AT5G57625, AT5G57655, AT5G57670, AT5G57700, AT5G57750, AT5G57770, AT5G57785, AT5G57790, AT5G57885, AT5G58110, AT5G58150, AT5G58300, AT5G58390,
AT5G58400, AT5G58530, AT5G58620, AT5G58640, AT5G58660, AT5G58680, AT5G58784, AT5G58830, AT5G58840, AT5G59100, AT5G59110, AT5G59350, AT5G59360, AT5G59480, AT5G59540, AT5G59650, AT5G59660, AT5G59662, AT5G59690, AT5G59760, AT5G59990, AT5G60130, AT5G60140, AT5G60142, AT5G60190,
AT5G60310, AT5G60320, AT5G60390, AT5G60430, AT5G60520, AT5G60580, AT5G60680, AT5G60800, AT5G60840, AT5G61100, AT5G61120, AT5G61140, AT5G61240, AT5G61280, AT5G61290, AT5G61310, AT5G61330, AT5G61345, AT5G61370, AT5G61412, AT5G61490, AT5G61540, AT5G61550, AT5G61560, AT5G61570,
AT5G61660, AT5G61710, AT5G61750, AT5G61800, AT5G61990, AT5G62110, AT5G62130, AT5G62340, AT5G62350, AT5G62360, AT5G62370, AT5G62570, AT5G62580, AT5G62623, AT5G62730, AT5G62750, AT5G62760, AT5G62800, AT5G62820, AT5G62860, AT5G62970, AT5G63065, AT5G63085, AT5G63087, AT5G63120,
AT5G63180, AT5G63240, AT5G63270, AT5G63280, AT5G63350, AT5G63370, AT5G63410, AT5G63680, AT5G63740, AT5G63930, AT5G63940, AT5G63990, AT5G64030, AT5G64120, AT5G64250, AT5G64320, AT5G64341, AT5G64342, AT5G64343, AT5G64430, AT5G64572, AT5G64670, AT5G64730, AT5G64855, AT5G64980,
AT5G65120, AT5G65170, AT5G65180, AT5G65305, AT5G65320, AT5G65340, AT5G65360, AT5G65400, AT5G65445, AT5G65535, AT5G65590, AT5G65650, AT5G65676, AT5G65687, AT5G65760, AT5G65910, AT5G65925, AT5G65960, AT5G65990, AT5G66050, AT5G66150, AT5G66240, AT5G66340, AT5G66430, AT5G66440,
AT5G66480, AT5G66567, AT5G66590, AT5G66720, AT5G66817, AT5G66840, AT5G66860, AT5G66940, AT5G66960, AT5G66970, AT5G66985, AT5G67020, AT5G67220, AT5G67350, AT5G67411, AT5G67430, AT5G67460, AT5G67610, AT5G67640, AT5MAT, ATAF1, ATAUX2-11, ATB BETA, ATBETAFRUCT4, ATCAD4,
ATCHX7, ATCRT1, ATCS, ATCSA-1, ATCSLA09, ATCTH, ATE1, ATFP8, ATG12A, ATG13, ATG2, ATG8E, ATG8F, ATG8H, ATH13, AtIPCS2, ATK4, ATL15, ATL3, ATL43, ATL63, ATM1, ATM2, ATMAK3, ATMAP65-6,
ATMDAR2, ATML1, ATMPK8, ATMYC1, ATOEP16-2, ATOZI1, ATP-PRT2, ATPC1, ATPI4K ALPHA, ATPMEPCRC, ATPMEPCRD, AtPOT1b, ATPQ, ATRER1A, ATS, ATS1, AtS40-3, AtSec20, ATSPS4F, ATSRL1, ATU2AF35A, ATXR6, ATXRCC1, AUD1, AUF1,
AUG5, AUG6, AUR2, AUX1, AVA-P1, AVA-P2, AVA-P4, AVP1, AXS2, AZG1, AZG2, AZI1, B ALPHA, B160, BAG7, BAM1, BAM2, BAM3, BAM5, BAP2, BARD1, BAS, BAT1, BBM, BBX12,
BBX14, BBX15, BBX19, BBX21, BBX26, BBX8, BCA3, BCA5, BCAT-2, BCAT4, BCCP2, BDG1, BEE2, BEH3, BEH4, BEL1, BES1, BET10, BETA-VPE, BG1, BGAL1, BGAL10, BGAL14, BGAL4, BGAL5,
BGAL8, BGL2, BGLU16, BGLU17, BGLU22, BGLU28, BGLU33, BGLU40, BGLU44, BGLU45, BGLU46, BGLU47, bHLH071, BHLH101, bHLH11, bHLH115, BHLH32, bHLH34, BI1, BIL4, BIM2, BIN2, BIOF, BIP1, BIP2,
BIR1, BIR6, BLH1, BLH2, BLH3, BLH5, BLOS1, BME3, BMY3, BNQ2, BNQ3, BOB1, BON1, BON2, BOP1, BOP2, BPA1, BPM3, BR6OX1, BRG1, BRG2, BRG3, BRH1, BRIZ1, BRIZ2,
BRK1, BRL2, BRL3, BRM, BRS1, BRU6, BRX-LIKE3, BRXL4, BSK1, BSK11, BSK2, BSK5, BSMT1, BST1, BT1, BT5, BTR1L, bZIP1, BZIP27, bZIP3, bZIP4, bZIP42, bZIP44, bZIP58, BZIP60,
bZIP70, c-NAD-MDH2, CAB3, CAD1, CAD5, CAD9, CAK4, CALS1, CALS5, CalS7, CAM2, CAM3, CAM8, CAMBP25, CAMS1, CAND1, Cand7, CAO, CARAB-AK-LYS, CAS1, CASP5, CAT1, CAT3, CAX1, CAX2,
CAX3, CAX4, CAX7, CB5-B, CB5-C, CBL, CBL1, CBL9, CBP60G, CBSX3, CBSX5, CBSX6, CCB1, CCD7, CCD8, CcdA, CCR1, CCR2, CCT, CCT1, CDC20.2, CDC27a, CDC6, CDI, CEF,
CEG, CEJ1, CEL5, CEP2, CER1, CER2, CER3, CER4, CER7, CES, CESA1, CESA5, CFM2, CHAL, CHB3, CHLM, CHR18, CHR23, CHR34, CHR4, CHX12, CHX17, CHX21, CHX23, CHX3,
CHX6B, CIA2, cICDH, CID3, CINV2, CIP1, CIP111, CIP7, CIPK1, CIPK12, CIPK16, CIPK17, CIPK23, CIPK25, CIPK5, CIPK8, CIPK9, CK1, CKA1, CKA3, ckl12, ckl7, CKS1, CKX1, CKX2,
CKX3, CKX7, CLA1, CLC-B, CLC-C, CLE10, CLE12, CLE14, CLE18, CLE19, CLE2, CLE21, CLE26, CLE4, CLE41, CLE45, CLE7, CLH1, CLL2, CLPP4, CLT2, CLV1, CM3, CML11, CML23,
CML30, CMT1, CMT2, CMT3, CNBT1, CNGC1, CNGC15, CNGC17, CNGC18, CNGC4, CNGC5, CNGC9, CNI1, CNX1, CNX5, CNX7, COAD, COB, COBL1, COBL10, COBL6, COBL7, COBL8, COL4, COL5,
COL9, COP1, COV1, CP12-1, CPA, cpHsc70-2, CPK20, CPK29, CPK31, CPK4, CPK6, CPL3, CPR1, CPSF100, CRC, CRF1, CRF11, CRF2, CRF3, CRF4, CRK14, CRK25, CRK30, CRK34, CRK38,
CRK39, CRK40, CRK7, CRLK1, CRLK2, CRR1, CRR2, CRR22, CRR4, CRT3, CRY1, CSA1, CSD2, CSI1, CSK, CSLA07, CSLA11, CSLB02, CSLB04, CSLC5, CSLD3, CSLD4, CSLG1, CSLG2, CSN5A,
CSN5B, CSN6B, CSP41A, CSY1, CSY5, CUC1, CUC2, CUC3, CUE1, CVP2, CW7, cwINV4, CWINV5, cwINV6, CWLP, CXE20, CXIP2, CYCA1;1, CYCA1;2, CYCA2;1, CYCA3;4, CYCB1;4, CYCB2;1, CYCB2;4, CYCB3;1,
CYCD1;1, CYCD2;1, CYCD3;2, CYCD3;3, CYCD6;1, CYCH;1, CYCP4;1, CYN, CYP5, CYP51G1, CYP702A6, CYP702A8, CYP705A1, CYP705A13, CYP705A17P, CYP705A24, CYP705A3, CYP705A30, CYP705A33, CYP705A5, CYP705A8, CYP706A3, CYP706A4, CYP706A5, CYP708A2,
CYP710A1, CYP710A2, CYP710A4, CYP716A2, CYP71A12, CYP71A16, CYP71A19, CYP71A21, CYP71A24, CYP71A27, CYP71B16, CYP71B22, CYP71B26, CYP71B27, CYP71B29, CYP71B32, CYP71B36, CYP71B37, CYP71B4, CYP71B7, CYP72A14, CYP72C1, CYP735A2, CYP78A5, CYP79B3,
CYP79C1, CYP79C2, CYP79F1, CYP81F4, CYP86A2, CYP86A7, CYP91A2, CYP94C1, CYP94D2, CYP96A13, CYP96A15, CYP96A9, CYSC1, CYSD1, CYSD2, CYT1, CYTOSLEEPER, CZF1, D-CDES, D27, DA1, DABB1, DAC, DAG1, DCF,
DCL1, DCL3, DCL4, DCP1, DD18, DDB1A, DDF1, DEG12, DEG15, DEG3, DEG7, DEL1, DEP, DES-1-LIKE, DEX1, DFL1, DGK4, DGK7, DGL, DGL1, DHDPS2, DI21, DIC3, DIM1A, DIN2,
DIS2, DL1B, DL1C, DL1E, DL3, DML1, DMR6, DMS11, DND1, DNMT2, DOF1, DOF2.4, DOF4.3, DOF4.7, DOF6, DOGT1, DOT1, DOX1, DPB, DRB2, DRB5, DREB1A, DREB26, DREB2B, DRM1,
DRM2, DRP3A, DRP4B, DRP5A, DRT100, DSEL, DUT1, DVL21, DWF1, DWF4, DXPS1, E1 ALPHA, EARLI1, EBF1, EBS, ECA3, ECIP1, ECT10, ECT3, ECT6, ECT7, ECT9, EDA2, EDA21, EDA30,
EDA34, EDA36, EDA39, EDA40, EDA6, EDM2, EDR2, EDS16, EFS, EGL3, EHD1, EIF2, EIF2 GAMMA, EIF3C, EIF4G, eIFiso4G1, EIL1, EIL3, EIR1, ELF5A-1, ELF5A-3, ELI3-1, ELP, ELP6, emb1067,
EMB1135, EMB1144, emb1187, emb1379, emb1381, emb1507, emb1579, EMB1691, EMB1873, EMB1895, emb1997, EMB2001, emb2076, EMB2083, emb2204, EMB2247, EMB2296, EMB2369, emb2410, emb2411, EMB2453, emb2458, EMB2656, EMB2729, emb2738,
emb2739, EMB2757, EMB2758, EMB2765, EMB2773, EMB3113, EMB3120, EMB3137, EMB3142, EMB3147, EMB93, EMB976, EME1B, EMF1, EML1, EML3, ENDO3, ENGase85A, ENOC, ENODL1, ENODL18, ENODL4, ENODL8, ENP, ENT4,
ENT7, EPF2, ER, ERA1, ERD1, ERD14, ERF1-1, ERF13, ERF14, ERF15, ERF38, ERF53, ERF6, ERF71, ERF8, ERL1, ERMO2, ESE2, ESE3, ESL1, ESP, ESP1, ESR1, ETC1, ETC2,
ETFBETA, ETO1, ETR1, ETR2, ETT, EXL2, EXL3, EXL4, EXL6, EXLA3, EXLB1, EXO70C1, EXO70C2, EXO70D1, EXO70D2, EXO70F1, EXP26, EXP3, EXPA1, EXPA11, EXPA14, EXPA15, EXPA16, EXPA17, EXPA21,
EXPA4, EXPA6, EXPA7, EXPA9, EXPB1, EXPB3, EXT-like, EXT13, EXT3, EXT4, F8H, FAAH, FAB1, FAB1B, FAB1C, FAB1D, FAC19, FAD6, FAF1, FAF2, FAF3, FAF4, FAP2, FAR1, FAR4,
FAR5, FAS1, FAS2, FaTA, FATB, FBD1, FBH1, FBL17, FBR12, FBS2, FBS3, FBX2, FD, FdC2, FEI2, FER2, Fes1B, FEY, FEZ, FHY1, FIB2, FIM5, FIP1, FIP1[V], FKBP15-1,
FKF1, FKGP, FLA14, FLA3, FLN1, FLP, FLP1, FLS2, FLS5, FLS6, FMA, FOP1, FP3, FPF1, FQR1, FRO1, FRO2, FRS9, FRU, FRUCT5, FSD1, FT, FTSH1, ftsh3, FUC95A,
FUG1, FUM1, FUS6, FUS9, FUT11, FUT4, FWA, FYPP3, G-TMT, G18E, G6PD2, G6PD5, GA1, GA2, GA20OX2, GA20OX3, GA2OX2, GA2OX4, GA3OX1, GA3OX2, GAD, GAD5, GAF1, GAI, GalAK,
GALK, GALS1, GALS3, GAMMA CA1, GAMMA-ADAPTIN 1, GAPC1, GAPCP-2, GASA3, GASA4, GASA5, GATA12, GATA13, GATA15, GATA16, GATA19, GATA2, GATA23, GATA6, GATL3, GATL5, GATL6, GAUT11, GAUT14, GAUT15, GAUT6,
GBF1, GC1, GC5, GCL1, GCS1, GDI2, GDPD3, GDPD6, GDU2, GDU3, GGPS6, GGR, GGT2, GH9B1, GH9B13, GH9B5, GI, GID1A, GIK, GIS, GK-1, GL2, GlcNAc1pUT1, GlcNAc1pUT2, GLE1,
GLIP5, GLK2, GLN1;4, GLP10, GLP5, GLR2, GLR2.6, GLR2.7, GLR3.6, GLR5, GLT1, GLTP2, GLTP3, GLU2, GLY3, GLYI4, GLYR1, GMD1, GMI1, GN, GONST3, GONST4, GOS12, GOX1, GPAT6,
GPAT8, GPAT9, GPDHp, GPRI1, GPT1, GPT2, GPX1, GPX4, GR1, GRF2, GRF3, GRF5, GRF7, GRF9, GRH1, GRL, GRP23, GRP2B, GRP4, GRP5, GRX480, GRXS13, GS1, GSA2, GSL09,
GSL1, GSL10, GSL11, GSL12, GSO1, GSR2, GSTF10, GSTF14, GSTF4, GSTF5, GSTT2, GSTU26, GSTU28, GSTU3, GSTU9, GT13, GT72B1, GTE4, GTE7, GTF2H2, GTG2, GTL1, GTR1, GTR2, GulLO3,
GulLO5, GulLO7, GUS3, GUT2, H2AXA, HA11, HA2, HA5, HAC5, HAE, HAF01, HAG1, HAG2, HAI1, HAL3A, HAM4, HAOX1, HAP13, HAP6, HAP8, HAT1, HAT14, HAT2, HAT22, HAT3,
HB-1, HB-12, HB-2, HB-3, HB-7, HB-8, HB16, HB17, HB18, HB20, HB21, HB23, HB30, HB31, HB32, HB33, HB34, HB53, HBT, HCA2, HCF106, HCF153, HDA15, HDA7, HDA9,
HDG3, HDG8, HDR, HDS, HEB1, HEB2, HEC3, HEMA3, HEMD, HEMG2, HEN2, HEXO1, HFR1, HGL1, HIK, HIPL2, HIPP25, HIR2, HISN6B, HIT1, HK5, HKL1, HKT1, HL, HLS1,
HMA1, HMA2, HMA3, HMG1, HMGA, HMGB6, HO2, HO4, HOL1, HOL2, Hop1, HP6, HPL1, HPT1, HR1, HR3, HRD, Hrd1B, HRS1, HS1, HSFA6B, HSFB3, HSFB4, HSL1, HSL2,
HSP17.4, HSP18.2, HSP60, HSP60-2, HSP90.1, HTA8, HUB2, HVA22C, HVA22D, HVA22F, HVA22G, HVT1, HWI1, HXK1, HXK2, HYH, HYR1, IAA14, IAA16, IAA18, IAA31, IAA7, IAA9, IAMT1, IAR3,
IBH1, IBM1, IBR1, ICME-LIKE1, ICME-LIKE2, ICR1, ICS2, IDD11, IDD16, IDD5, IDD7, IDL1, IDL3, IDL5, IGMT1, IGMT4, IGMT5, ILR2, ILR3, IMPA-4, INO, INO80, INT1, IOS1, IPT1,
IPT2, IPT3, IPT7, IPT8, IPT9, IQD1, IQD12, IQD18, IQD19, IQD22, IQD26, IQD28, IQD29, iqd32, IQD5, IRT1, IRT3, IRX12, IRX14, IRX9, ISA1, ISPF, IVD, J2, J3,
JAG, JAL22, JAL34, JAR1, JAZ8, JLO, JMT, JOSL, JP630, JR1, KAN2, KAPP, KAT2, KAT3, KAT5, KCO2, KCR2, KCS1, KCS13, KCS2, KDR, KEA1, KEA2, KEA3, KEA5,
KEU, KINESIN-12B, KINESIN-13A, KING1, KLCR3, KNAT1, KNAT3, KNAT7, KOR2, KP1, KRP2, KRP6, KT1, KTI1, KUP10, KUP5, KUP7, KUP9, LAC12, LAC16, LAC17, LAC2, LAC7, LACS2, LACS3,
LAF3, LAG13, LARP1c, LARP6a, LAS, LATE, LAX1, LAX3, LBA1, LBD1, LBD11, LBD18, LBD25, LBD26, LBD27, LBD32, LBD37, LBD9, LBO1, LCBK1, LCR, LCR1, LCR15, LCR19, LCR21,
LCR23, LCR29, LCR33, LCR35, LCR36, LCR43, LCR49, LCR60, LCR61, LCR66, LCR73, LCR76, LCR81, LCR84, LDL2, LDL3, LEA18, LEJ2, LEP, LHB1B2, LHCA2, LHCB3, LIG1, LIG6, LINC1,
LINC2, LIP1, LLG1, LLG3, LNG1, LNG2, LOB, LOG1, LOG4, LOG8, LOG9, LON2, LOS1, LOS4, LOV1, LOX1, LOX3, LOX4, LOX5, LPA66, LPAT3, LPP3, LPP4, LPR2, LpxA,
LpxD1, LpxK, LRL1, LRP1, LRR XI-23, LRS1, LRX3, LSD1, LSH1, LSH3, LSH4, LSH5, LSH7, LSH9, LSM6A, LSU1, LSU2, LTL1, LTP2, LTP3, LTP6, LUL4, LUP1, LUP5, LURE1.2,
MAC3B, MAD1, MAF4, MAG2, MAKR2, MAKR5, MAM1, MAN1, MAN2, MAN5, MAP2A, MAP65-7, MAP70-1, MAP70-4, MAP70-5, MAPKKK15, MAPKKK18, MAPKKK19, MAPKKK20, MAPKKK21, MAPR3, MAT3, MBD02, MC1, MC2,
MC3, MC6, MCA1, MCA2, MCM2, MCM4, MCM5, MCM6, MCM8, MCM9, MCT1, MCT2, MDA1, MDHAR, MDO1, MDP40, MEA, MED19A, MED21, MED8, MEE11, MEE12, MEE13, MEE15, MEE16,
MEE20, MEE23, MEE26, MEE27, MEE44, MEE50, MEE62, MEE9, MEF18, MEF22, MENG, MES13, MES9, MET18, MFDX2, MGD2, MGDC, MHX, MIF1, MIF2, MIF3, MIM, MIOX4, MIPS1, MIR156d,
MIR157a, MIR157d, MIR160a, MIR160b, MIR160c, MIR162b, MIR163, MIR164c, MIR166a, MIR166f, MIR166g, MIR167c, MIR167d, MIR168a, MIR169d, MIR169i, MIR171a, MIR172c, MIR172e, MIR319b, MIR391, MIR393a, MIR393b, MIR394a, MIR396a,
MIR406, MIR416, MIR417, MIR418, MIR472, MIR776, MIR778, MIR781a, MIR822, MIR824, MIR858a, MIR863, MIR865, MIR869, MIS12, MIZ1, MKK7, MKK9, ML5, MLH1, MLO11, MLO3, MLP-300B, MLP28, MLP328,
MLP329, MLP34, MLP423, mMDH2, MMT, MMZ3, MNP, MNS1, MOD1, MOM, MOR1, MORF6, MORF9, MP, MPK11, MPK15, MPK17, MPK18, MPK20, MPK4, MPL1, MRE11, MRH1, MRH6, MRPL11,
MRU1, MSH1, MSH4, MSH5, MSH6, MSI3, MSL10, MSL3, MSRB8, MSRB9, MSS1, MT2A, MTO2, MTPA1, MTPB1, MUB6, MUG7, MUM2, MUR1, MUR3, MUR4, MVD1, MYA1, MYA2, MYB1,
MYB10, MYB101, MYB104, MYB105, MYB106, MYB107, MYB108, MYB112, MYB115, MYB117, MYB13, MYB14, MYB2, MYB20, MYB21, MYB23, MYB25, MYB26, MYB28, MYB29, MYB31, MYB3R-4, MYB4, MYB40, MYB42,
MYB43, MYB45, MYB47, MYB48, MYB4R1, MYB50, MYB51, MYB52, MYB53, MYB55, MYB56, MYB57, MYB58, MYB59, MYB61, MYB62, MYB64, MYB66, MYB67, MYB69, MYB70, MYB74, MYB78, MYB81, MYB82,
MYB83, MYB84, MYB86, MYB87, MYB89, MYB9, MYB92, MYB93, MYB94, MYB96, MYB98, MYBC1, MYC2, MYC4, NAC007, NAC012, NAC014, NAC032, NAC042, NAC045, NAC046, NAC052, NAC058, NAC061, NAC062,
NAC074, NAC076, NAC086, NAC090, NAC096, NAC099, NAC1, NAC100, NAC101, NAC103, NAC2, NAC3, NAC6, NACA2, NACA5, NAD-ME1, NAD-ME2, NADK1, NADK3, NADP-ME1, NADP-ME2, NAGK, NAI1, NAI2, NAKR2,
NAM, NAMT1, NANA, NAP, NAP1;2, NAP1;3, NAP5, NAPRT1, NAS2, NAS3, NAS4, NBP35, NCED2, NCED3, NCED4, NCED9, NDA2, NdhO, NdhS, NDL2, NDL3, NDPK2, NEDD1, NEF1, NEK1,
NEK2, NEK4, NET1A, NET1B, NET2B, NET2C, NET3A, NF-YA4, NF-YA9, NF-YB11, NF-YB13, NF-YB5, NF-YB7, NF-YC11, NF-YC12, NF-YC7, NF-YC8, NFD5, NFD6, NFU5, NFXL2, NGA1, NGA3, NHL2, NHL3,
NHO1, NHX1, NHX2, NHX5, NIA1, NIA2, NIC3, NIG, NINJA, NIP1;2, NIP4;2, NIP5;1, NIP6;1, NLM1, NLP1, NOF1, NOGC1, NOP56, NOXY38, NP1, NP2, NPC1, NPG1, NPGR1, NPR1,
NPR3, NPSN11, NQR, NRAMP1, NRB4, NRP1, NRPA2, NRPB3, NRPC1, NRPC2, NRPD1A, NRS/ER, NRT1.5, NRT1.7, NRT1:2, NRT2.5, NRT2.6, NRT2.7, NRT2:1, NS1, NSF, NSH5, NSN1, NSP2, NSP4,
NST1, NTL, NTL8, NTM1, NTMC2T2.1, NTRB, NTRC, NTT, NUA, NUDT17, NUDT4, NUDT8, NUDT9, NUDX25, NUFIP, OBE1, OBF5, OBP1, OBP2, OCP3, OCT1, OCT2, OCT4, OCT6, OEP37,
OFP13, OFP15, OFP6, OFP7, OFP9, OPR2, OPS, OPT2, OPT3, OPT6, ORA59, ORC5, ORP3B, ORTHL, OTP81, OTP82, OTP85, OVA4, OVA5, OVA6, OXS2, OZF1, OZF2, p24delta5, P40,
P4H13, P5CS2, PAA1, PABN1, PAF2, PAH1, PAI2, PAL1, PAN, PAO1, PAP12, PAP14, PAP16, PAP18, PAP2, PAP24, PAP25, PAP26, PAP28, PAP8, PAPP2C, PAPS2, PAPS3, PAR1, PARVUS,
PAS2, PATL2, PBP1, PBS2, PCK1, PCK2, PCL1, PCME, PCS2, PDC3, PDE135, PDE149, PDE247, PDE331, PDE338, PDF1, PDF1.2b, PDF1.5, PDF1A, PDF2, PDIL1-2, PDIL1-5, PDIL5-3, PDLP1, PDLP6,
PDLP8, PECT1, PEL1, PEN2, PEP7, PEPC1, PEPKR2, PEPR1, PEPR2, PER1, PERK10, PERK11, PERK6, PEX10, PEX11E, PEX4, PFA-DSP1, PFD1, PFD5, PFK3, PFK5, PFK6, PG1, PG2, PGA4,
PGAZAT, PGL2, PGLCT, PGP1, PGPS2, PGR7, PGSIP3, PGSIP5, PGSIP7, PGSIP8, PHB, PHB1, PHB3, PHL1, PHO1;H1, PHO2, PHOT2, PHR1, PHT1;2, PHT4;1, PHV, PHYLLO, PIF3, PIF4, PIL5,
PIL6, PIN3, PIN4, PIN5, PIN7, PIN8, PIP, PIP1;4, PIP1A, PIP1B, PIP1C, PIP2;4, PIP2;5, PIP2;8, PIP2A, PIP2B, PIP3, PIP5K1, PIP5K2, PIP5K9, PIRL5, PIRL6, PIRL7, PIT1, PK1B,
PKP-BETA1, PKR2, PKS2, PKT3, PKT4, PLA2-ALPHA, PLAT3, PLC1, PLC2, PLC8, PLC9, PLDDELTA, PLDGAMMA1, PLE, PLL3, PLL4, PLP1, PLP6, PLT1, PLT2, PMAT1, PME44, PME61, PMEI1, PMR5,
PMR6, PMSR2, PMT1, POLA3, POLGAMMA1, PP2-A11, PP2-A12, PP2-A13, PP2-A14, PP2-A15, PP2-A2, PP2-A8, PP2-B12, PP2-B14, PP2-B4, PP2A-1, PP2A-4, PP2C52, PPa3, PPa4, PPC1, PPC3, PPC4, PPCK1, PPDK,
PPX2, PR-1-LIKE, PR1, PR5K, PRA1.B2, PRA1.G2, PRE1, PRE5, PREP1, PREP2, PRF4, PRHA, PRK1, PRK2A, PRL1, PRMT4A, PRMT4B, PRMT6, PRN, PROPEP6, PRORP1, PRP3, PRP39, PRP40A, PRP40B,
PRP40C, PRS, PRT6, PRXIIF, PS2, PSAE-1, PSAH2, PSAO, PSB28, PSBP-2, PSBR, PSBW, PSD2, PSK1, PSK3, PSK4, PSK5, PSRP2, PSS1, PSY1R, PTAC12, PTAC15, PTAC16, PTAC17, PTAC4,
PTAC6, PTEN1, PTF1, PTI1-4, PTL, PTR3, PUB14, PUB15, PUB17, PUB19, PUB22, PUB23, PUB25, PUB26, PUB29, PUB39, PUB8, PUCHI, PUM1, PUM11, PUM13, PUM14, PUM23, PUM25, PUM4,
PUMP1, PUP1, PUP11, PUP12, PUP4, PUP5, PUR2, PUX5, PXY, PYD4, PYK10, PYL5, PYL6, PYR1, PyrD, QQT1, QRT3, QS, QWRF4, QWRF8, RAB6A, RABA1e, RABA2c, RABA2D, RABA4D,
RABA4E, RABA5d, RABA6a, RABG1, RABG3c, RABH1a, RAC10, RAD23D, RAD4, RALF1, RALF23, RALFL22, RALFL24, RALFL27, RALFL30, RALFL33, RALFL5, RALFL6, RALFL9, RAN3, RAN4, RAP2.10, RAP2.2, RAP2.4, RAP2.6,
RAP2.7, RAP2.9, RAP74, RAPTOR2, RAV1, RAX2, RBE, RBL, RBL1, RBL12, RBL4, RBL7, RBOH F, RCA, RCAR3, RCI2A, RCY1, RD19, RD21A, RD28, RDM1, RDM4, RDUF1, RECA2, RECA3,
RECQ4B, RECQL2, RecQl3, RECQSIM, REN1, REV7, RFC3, RFL1, RGA1, RGD3, RGE1, RGF2, RGF3, RGF9, RGL1, RGP4, RGTA2, RGXT3, RH1, RH39, RHA1, RHA1A, RHA2B, RHB1A, RHD1,
RHD6, RHON1, RHS8, RIC3, RIC4, RIK, RING, RIP2, RIP4, RKD2, RKD4, RKF1, RKL1, RKP, RL2, RL4, RL6, RLK, RLK1, RLP1, RLP11, RLP21, RLP29, RLP31, RLP44,
RLP49, RLP51, RLP56, RLP9, RMF, RMI1, RNEE/G, RNS1, ROC5, ROC7, ROD1, ROL5, ROP2, ROP9, ROPGAP3, ROPGEF10, ROPGEF3, ROPGEF4, ROS3, ROT3, RP1, RPC14, RPF1, RPF2, RPL,
RPL18AA, RPN13, RPN8A, RPP5, RPS1, RPS11-BETA, RPS15AD, RPS17, RPS19, RPS2, RPS28, RPS5A, RPS5B, RPS6, RPT5B, RR16, RR19, RR22, RR24, RR3, RRA3, RRP4, RRP41L, RS31, RSL1,
RSL2, RSR4, RSZ22, RSZ22a, RTE1, RTFL1, RTFL14, RTFL16, RTFL17, RTFL18, RTFL6, RTFL9, RTM2, RTNLB13, RUP1, RUXF, RVE2, RWA2, S1P, SAC51, SAC52, SAC9, SADHU9-1, SAE2, SAG13,
SAG29, SAL2, SAM-2, SAP, SAR1, SARD1, SAT32, SAUR21, SAUR24, SAUR36, SAUR75, SAY1, SBE2.1, SBP1, SBP3, SBT1.3, SBT3.3, SBT4.13, SCAMP3, SCD1, SCL14, SCL33, SCO3, scpl18, SCPL19,
scpl2, scpl20, scpl22, scpl23, scpl25, scpl28, scpl30, scpl31, scpl33, SCPL34, scpl36, scpl40, SCPL45, scpl48, scpl6, SCPL7, SCRL10, SCRL12, SCRL13, SCRL15, SCRL18, SCRM2, SDE3, SDG11, SDG2,
SDG29, SDG4, SDP1-LIKE, SDP6, SDR4, SDR5, SEC, SEC5A, SEC5B, SEC61 BETA, SEC8, SEH, SEN1, SEP1, SERAT2;1, SERK2, SERPIN1, SESA3, SEU, SFGH, SFP1, SFR2, SGP1, SGP2, SGR5,
SHB1, SHD, SHH1, SHM1, SHM2, SHN1, SHOT1, SHP1, SHS1, SHV3, SIAR1, SIEL, SIG4, SIGE, SIM, SIP1, SIP2, SIP3, SIP4, SIR, SIS3, SK11, SK13, SK3, SKdZeta,
SKIP3, SKIP6, SKS2, SKS6, sks7, SKU5, SLAH1, SLAH3, SLD5, SLK2, SLO1, SLP1, SLY2, SMAP1, SMB, SMO1-1, SMP1, SMT1, SMT3, SMZ, SNG1, SNL4, SNRK2-8, SNRK2.3, SNRK2.5,
SNX1, SNZ, SOB3, SOB5, SOBER1, SOFL1, SOFL2, SOL1, SOS2, SOS3, SOT16, SOT7, SP1L3, SPA1, SPD1, SPDS1, SPDS2, SPDS3, SPH1, SPHK1, SPIK, SPL, SPL10, SPL2, SPL5,
SPL7, SPP, SPPL2, SPPL3, SPS2F, SPX4, SPY, SQD2, SQE3, SQS2, SR1, SRC2, SRF2, SRF5, SRF6, SRF7, SRFR1, SRP2, SRS2, SRS3, SRS7, SSI2, SSL3, SSP5, SSR16,
ST2A, ST2B, ST4A, STIPL1, STL2P, STN7, STOMAGEN, STOP1, STP11, STP4, STR18, STRS1, STRS2, STY17, STY46, SUA, SUB, SUC1, SUC2, SUC5, SUE4, SUFE2, SULTR3;1, SULTR3;2, SULTR3;4,
SULTR4;1, SULTR4;2, SUMO3, SUP, SUT4, SUVH1, SUVH4, SUVH5, SUVH6, SUVH9, SUVR4, SVB, SVL1, SVP, SVR1, SVR7, SWEET1, SWEET11, SWEET12, SWEET14, SWEET17, SWEET3, SWEET8, SWEETIE, SWI3B,
SYN4, SYP112, SYP125, SYP41, SYP43, SYP71, SYP73, SYP81, SYTA, SYTD, TAA1, TAAC, TADA, TAF11, TAF12, TAF4, TAF5, TAFII15, TAP38, TAP46, TAR1, TAS1A, TAS3b, TAT3, TBL11,
TBL13, TBL18, TBL19, TBL20, TBL25, TBL26, TBL27, TBL28, TBL3, TBL33, TBL38, TBL41, TBL42, TBL43, TBL45, TBL5, TBL6, TBL7, TBP1, TBP2, TCL1, TCP11, TCP14, TCP15, TCP17,
TCP20, TCP24, TCP3, TCP4, TCP5, TCTP, TCX2, TDF1, TDP1, TDT, TEM1, TES, TET10, TET13, TET14, TGA1, TGA10, TGA3, TGA7, TGG1, TGG2, TH1, TH7, THAS1, THI1,
THI2.2, THM1, THO1, THO7, THY-2, TI1, Tic22-III, TIFY7, TIL1, TIL2, TIM, TIM10, TIM44-2, TINY2, TIP1, TIP2, TIP4;1, TIR1, TK1a, TKI1, TLL1, TLP10, TLP11, TLP2, TLP5,
TMKL1, TMO6, TO2, TOC120, TOC33, TOE2, TOM20-1, TOM3, TON1B, TOPP2, TOPP6, TOPP9, TOR, TOZ, TPL, TPP2, TPPC, TPPD, TPPE, TPPF, TPPG, TPPH, TPR12, TPR13, TPR16,
TPR5, TPR7, TPS03, TPS1, TPS13, TPS8, TPX1, TRFL6, TRFL7, TRFL9, TRH1, TRM10, TRM12, TRM13, TRM17, TRM21, TRM22, TRM23, TRM25, TRM27, TRM28, TRM9, TRN1, TRX2, TRX5,
TRY, TSBtype2, TSC10A, TSD2, TSF, TSK, TSM1, TT1, TT7, TTG1, TTG2, TTL, TTL2, TTL3, TTL4, TTN5, TTN7, TUA5, TUB1, TUB5, Tudor1, TUF, TWN2, TXND9, TYRDC,
U1.5, U2B'', U3B, UAP56a, UBC10, UBC14, UBC18, UBC29, UBC35, UBC36, UBC6, UBC9, UBP25, UBP26, UBP3, UBP4, UBP9, UBQ1, UBQ7, UCN, UCNL, UFD1, UGD2, UGE5, UGLYAH,
UGP1, UGT71C4, UGT72E1, UGT72E2, UGT72E3, UGT73C1, UGT74B1, UGT74D1, UGT74E2, UGT74F2, UGT76D1, UGT76E12, UGT78D1, UGT78D3, UGT84A1, UGT84B2, UGT85A1, UKL3, UKL5, ULT2, UMAMIT11, UMAMIT12, UMAMIT13, UMAMIT15, UMAMIT17,
UMAMIT19, UMAMIT20, UMAMIT21, UMAMIT30, UMAMIT31, UMAMIT33, UMAMIT34, UMAMIT35, UMAMIT36, UMAMIT4, UMAMIT42, UMAMIT45, UMAMIT46, UMAMIT47, UNE1, UNE10, UNE12, UNE15, UNE2, UNE5, UNE7, UNG, UPB1, UPL1, UPL2,
UPL6, UPM1, UPS1, UPS5, URH1, UTr7, UVH3, UVI4-LIKE, UVR8, UXS5, UXS6, VAB3, VAG2, VAM3, VAMP725, VAR3, VDAC5, VFB2, VHA-A1, VHA-A2, VIIIA, VIN3, VIP4, VLN3, VLN4,
VND7, VOZ1, VPS2.1, VPS24.1, VPS24.2, VPS26A, VPS28-2, VPS35B, VPS54, VPS9A, VRN5, VSP1, VSP2, VSR1, VTC2, VTC5, VTI1B, WAG2, WAKL5, WAT1, WAVE2, WAVH1, WDL1, WDR55, WES1,
WIN1, WIN2, WIP3, WIP4, WNK1, WNK7, WOL, WOX1, WOX4, WOX5, WOX7, WPP2, WPP3, WRI1, WRI4, WRKY12, WRKY13, WRKY14, WRKY15, WRKY18, WRKY21, WRKY27, WRKY28, WRKY29, WRKY3,
WRKY31, WRKY32, WRKY41, WRKY42, WRKY49, WRKY54, WRKY57, WRKY58, WRKY6, WRKY61, WRKY62, WRKY65, WRKY66, WRKY67, WRKY69, WRKY8, WRNEXO, WSIP2, XBAT33, XBCP3, XCT, XDH2, XERICO, XERO1, XI-I,
XIB, XIC, XID, XIG, XIK, XIP1, XND1, XPL1, XRCC4, XRI1, XRN2, XRN4, XSP1, XTH10, XTH11, XTH12, XTH16, XTH2, XTH24, XTH26, XTH28, XTH29, XTH3, XTH30, XTH31,
XTH4, XTH6, XYL1, XYL4, XYLT, Y14, YAB2, YDA, YLS7, YLS9, YSL7, YUC10, YUC2, YUC3, YUC4, YUC8, YUC9, YY1, Z-ISO, ZAT11, ZCF125, ZCF37, ZEU1, ZF14, ZF2,
ZF3, ZFHD1, ZFN2, ZFP1, ZFP11, ZFP5, ZFP6, ZIFL2, ZIP1, ZIP12, ZIP3, ZIP8, ZPR1, ZPR3, ZPR4, ZTL, ZW18, ZW9
